# D-tyrosyl-tRNA(Tyr) deacylase activity

Organism: Homo sapiens
Source: Gene Ontology annotations
Aspect: molecular function
Evidence codes: IBA biological aspect of ancestor; IEA electronic annotation; ISS sequence or structural similarity

Catalysis of the reaction: D-tyrosyl-tRNATyr + H2O = D-tyrosine + tRNATyr. Removal of a D-tyrosine from a charged tRNA(Tyr).

Genes annotated directly (2):
- DTD2 (D-aminoacyl-tRNA deacylase 2): enables, ISS; IBA; IEA
- DTD1 (D-aminoacyl-tRNA deacylase 1): enables, IBA

Identifier: GO:0051500
Parent terms: is a D-aminoacyl-tRNA deacylase activity
